Organism: Mus musculus
Source: Gene Ontology annotations
Aspect: biological process
Evidence codes: IDA direct assay; IEA electronic annotation; IMP mutant phenotype

Genes annotated directly (3):
- Actr2 (actin related protein 2): acts upstream of or within, IMP (occurs in oocyte) PMID:21874009
- Srsf10 (serine and arginine-rich splicing factor 10): involved in, IDA PMID:11684676
- Vps53 (VPS53 GARP complex subunit): involved in, IEA

Further genes annotated to more specific terms (129):
Aldh7a1, Ankfy1, Ap1ar, Ap1g1, Ap1s1, Ap4m1, Ap5z1, Arfrp1, Arl1, Arl8b, Armh3, Baiap3, Bet1l, Bltp3b, Ccdc91, Cln3, Cln5, Cltc, Coro7, Dctn1, Dennd2a, Dennd5a, Dop1a, Dop1b, Ehd3,
Eps15, Erc1, Evi5, Gak, Gbf1, Gcc2, Gga1, Gga2, Gosr1, Heatr5a, Heatr5b, Igf2r, Kif16b, Kif1a, Kif1b, Kif1c, Kif5a, Kif5b, Klhl20, Lamp1, Laptm5, Leprot, Leprotl1, M6pr, Magel2,
Mon2, Pheta1, Pheta2, Pikfyve, Pip4k2a, Ppfia2, Prepl, Rab14, Rab29, Rab4b, Rab6a, Rab6b, Rab7, Rab7b, Rab9, Rab9b, Rbsn, Rcsd1, Rgp1, Rhobtb3, Ric1, Rnf126, Rufy1, Sgsm2, Slc30a6,
Slc66a2, Snx1, Snx12, Snx2, Snx3, Snx32, Snx5, Snx6, Snx8, Sorl1, Sort1, Spag9, Stx16, Stx5a, Stx6, Sybu, Sys1, Syt4, Syt7, Tanc2, Tbc1d10a, Tbc1d10b, Tbc1d10c, Tbc1d14, Tbc1d17,
Tbc1d23, Tbc1d5, Tmem50a, Tmem50b, Tmem87a, Tmem87b, Tmf1, Tpcn2, Trappc10, Trappc2, Trappc2l, Trappc9, Trim27, Ube2o, Vamp3, Vps26a, Vps26b, Vps29, Vps35, Vps51, Vps52, Vps54, Vti1a, Vti1b, Washc1,
Washc2, Wipf3, Wipi1, Ykt6

GO term: cytosolic transport
The directed movement of substances or organelles within the cytosol.
Identifier: GO:0016482
Parent terms: is a intracellular transport
Child terms with annotated genes: Golgi to endosome transport (18); retrograde transport, endosome to Golgi (97); vesicle-mediated cholesterol transport (8); Golgi to lysosome transport (13); dense core granule transport (9)
